Syndromic Microphthalmia
Homo sapiens, Enrichr library GeDiPNet 2023

Set type: genes associated with a disease
Resource: http://gedipnet.bicnirrh.res.in/

Genes (67):
- LARGE1 (LARGE xylosyl- and glucuronyltransferase 1)
- CEP55 (centrosomal protein 55)
- SMCHD1 (structural maintenance of chromosomes flexible hinge domain containing 1)
- RARB (retinoic acid receptor beta)
- POMT2 (protein O-mannosyltransferase 2)
- CHD7 (chromodomain helicase DNA binding protein 7)
- RBP4 (retinol binding protein 4)
- B9D2 (B9 domain containing 2)
- BCOR (BCL6 corepressor)
- CRPPA (CDP-L-ribitol pyrophosphorylase A)
- WNT7B (Wnt family member 7B)
- CEP290 (centrosomal protein 290)
- KIF11 (kinesin family member 11)
- GLI2 (GLI family zinc finger 2)
- MAB21L2 (mab-21 like 2)
- RPGRIP1L (RPGRIP1 like)
- RAX (retina and anterior neural fold homeobox)
- POMGNT1 (protein O-linked mannose N-acetylglucosaminyltransferase 1 (beta 1,2-))
- KIF7 (kinesin family member 7)
- CSPP1 (centrosome and spindle pole associated protein 1)
- SOX2-OT (SOX2 overlapping transcript)
- CC2D2A (coiled-coil and C2 domain containing 2A)
- MKS1 (MKS transition zone complex subunit 1)
- SH2B1 (SH2B adaptor protein 1)
- SMOC1 (SPARC related modular calcium binding 1)
- TMEM107 (transmembrane protein 107)
- HCCS (holocytochrome c synthase)
- B9D1 (B9 domain containing 1)
- GRIP1 (glutamate receptor interacting protein 1)
- ARHGAP4 (Rho GTPase activating protein 4)
- POMGNT2 (protein O-linked mannose N-acetylglucosaminyltransferase 2 (beta 1,4-))
- HMGB3 (high mobility group box 3)
- FREM1 (FRAS1 related extracellular matrix 1)
- TMEM231 (transmembrane protein 231)
- B4GAT1 (beta-1,4-glucuronyltransferase 1)
- NDUFB11 (NADH:ubiquinone oxidoreductase subunit B11)
- STRA6 (signaling receptor and transporter of retinol STRA6)
- FKTN (fukutin)
- TFAP2A (transcription factor AP-2 alpha)
- SEMA3E (semaphorin 3E)
- FRAS1 (Fraser extracellular matrix complex subunit 1)
- SOX2 (SRY-box transcription factor 2)
- FKRP (fukutin related protein)
- POMK (protein O-mannose kinase)
- SIX6 (SIX homeobox 6)
- NAA10 (N-alpha-acetyltransferase 10, NatA catalytic subunit)
- B3GALNT2 (beta-1,3-N-acetylgalactosaminyltransferase 2)
- TCTN2 (tectonic family member 2)
- BMP4 (bone morphogenetic protein 4)
- COX7B (cytochrome c oxidase subunit 7B)
- ARHGAP6 (Rho GTPase activating protein 6)
- COL4A1 (collagen type IV alpha 1 chain)
- TMEM216 (transmembrane protein 216)
- DAG1 (dystroglycan 1)
- PORCN (porcupine O-acyltransferase)
- RXYLT1 (ribitol xylosyltransferase 1)
- RPGRIP1 (RPGR interacting protein 1)
- OTX2 (orthodenticle homeobox 2)
- WDPCP (WD repeat containing planar cell polarity effector)
- FREM2 (FRAS1 related extracellular matrix 2)
- VAX1 (ventral anterior homeobox 1)
- POMT1 (protein O-mannosyltransferase 1)
- HYLS1 (HYLS1 centriolar and ciliogenesis associated)
- PAX6 (paired box 6)
- TMEM67 (transmembrane protein 67)
- SNX3 (sorting nexin 3)
- FANCB (FA complementation group B)
